Gene set: abnormality of the respiratory system
Species: Homo sapiens
Database: Harmonizome dataset GWASdb SNP-Phenotype Associations
Description: An abnormality of the respiratory system, which include the airways, lungs, and the respiratory muscles. (Human Phenotype Ontology, HP_0002086)
Link: http://jjwanglab.org/gwasdb/gwasdb2/gwasdb2/go_trait/HP:0002086
Set type: phenotype
Association: gene-phenotype associations by manual GWAS curation
Measurement: genetic association by data aggregation from genome-wide association and other genetic association studies

Genes (1635):
APOE, XKR6, CHRNA3, HYKK, IL33R, TERT, FGFR2, HLA-DQA1, IL23R, LPP, ADH1B, NOTCH4, IL18RAP, EPDR1, FAM13A, TOMM40, PROC, IL18R1, SLC9A4, ATG16L1, SMAD7, KITLG, TP63, LRMDA, MSMB,
TSBP1, CSMD1, THSD4, LPA, IREB2, BLTP1, CDK10, SCGB1A1, MSH5, ITGA6, APOM, AKAP13, MUC5B, HTR4, LDLR, IRF4, BTNL2, ALDH2, NOD2, GSTCD, ZPBP2, PCDH15, GSDMB, CARINH, DNER,
IKZF3, SLC9A2, PBX2, PLXDC2, AGER, HNF1B, VTI1A, CASC15, CTNNA3, CRP, DMD, ATXN2, TMEM258, CLPTM1L, PTPRD, POLR1HASP, RARB, ASTN2, RYR2, IL1R1, DSP, IKZF1, TOLLIP, MFAP2, ABCC4,
ETS1, EIF3E, ARID5B, SH2B3, ACOXL, CDKAL1, CHRNB4, ZSCAN31, TNXB, ALG14, CTNND2, NTM, PLXNA4, PUS10, GPR65, CDC123, BARD1, ADGRG6, IL36R, CDH13, MAPK10, ADARB2, MTMR3, RBMS3, FOXP1,
RBFOX1, CREB5, LRFN2, SMAD3, WHR1, INTS12, ITGA9, ARHGEF38, IL6R, SGCZ, ADH7, RORA, DNAH11, JAZF1, AGBL1, CRB1, C2, CHRNA5, PSORS1C1, ATP2C2, SOX5, AKAP6, NAALADL2, MECOM, NKX2-3,
HPSE2, MAGI2, ABCC1, DDX39B, ACTA2, FGF14, WWOX, CDK2, PIGU, PDE11A, HLA-DPA1, RNF150, DCLK1, TAGAP, DCDC2, CDYL, PRKCH, PDLIM5, NAV2, SEZ6L, PDZRN4, DAB1, CDKN2B-AS1, ADARB1, IL1RAPL1,
ADGRB3, ROBO2, CPS1, ZC3H3, CNTN5, TYR, ITPR1, NRG3, CAMTA1, PDE1A, POLR1H, SORCS1, PDZD2, RPS6KA2, PHACTR2, FHIT, DUXA, LRRC4C, ABCC8, HLA-C, ORMDL3, SP140, MAPT, NR5A2, CHI3L1,
BAK1, BACH2, CALN1, RAB5B, ERC2, IRF2, HCG18, ABCF1, KCNIP4, FRMD4A, SULF1, CDH23, CFB, LAMA1, SGCD, LOC643542, LACC1, LOC100505718, ATP11A, GSG1L, ERBB4, EHBP1, ABLIM1, CA10, ADCY9,
FOXN3, CHRM3, GLIS3, ZKSCAN1, SLC30A8, STN1, LRP1B, PAK5, HELQ, GSDMA, DLC1, LRRC34, CEP43, MST1, TGM5, TNS1, PPP1R18, MTUS2, PPFIBP2, ARHGAP31, GABBR1, STXBP5, LSP1, DLGAP1, HS3ST2,
NRG1, FARP2, C1orf21, HS3ST4, GABRB1, CNTN4, TMEM254, THADA, DPP9, PTPRT, PPT2, SMIM23, RNF39, PGBD1, RTEL1, RHPN2, MEIS2, HECW1, PAPPA2, PADI6, SLCO1B1, LRP2, COL1A2, LOC400794, LRRTM4,
MGLL, SPTBN1, STAT3, PTCH1, IL33, ASIC2, PDE4D, HCG9, HIVEP3, ADAM19, CFDP1, CCDC38, OXR1, ESR1, PRKG1, NELL1, TCF19, ABCA1, CACNA2D1, DENND1B, PSD3, PADI3, KANK1, ITGA1, SORCS2,
IL1RAP, BPTF, RAD51B, SEMA5A, VLDLR, MYO7B, ANXA11, BICD1, STK39, MUCL3, CTBP2, GRHL2, DEUP1, HCN1, DCBLD2, KCNQ1, STARD3, COL5A3, KIAA0825, ZNF385D, IVD, TMEM132B, YTHDC1, KLF12, PSCA,
SNRPN, TIMP2, MACROD2, CCSER1, DNAH12, CPNE5, PKHD1, CDH2, PDE9A, SBF1, SLC24A3, WNK2, EIPR1, PTPN2, EEFSEC, TNFSF15, CHRNA2, DPP10, GALNT14, NRDE2, PPP1R14C, MAD1L1, CNTLN, ZNF804B, MYO16,
ATP8B1, AK4, GABBR2, ZBTB20, MIR99AHG, TMEM131L, EYA2, VPS53, SYN3, CNGB1, SNTG2, OFCC1, LOC100287329, NMU, NFIA, NRXN3, CTIF, SLC22A3, EGFR, POU2AF3, PXYLP1, MICAL3, CADPS, CTDSPL, TTC7A,
KAT2B, PADI2, LOC100132891, DSCAM, EFCAB6, PAX3, HNMT, EMBP1, SLC24A2, IGF1R, CACNB2, SHISA9, THRB, CRIM1, HYDIN, RFC4, BCR, FSTL5, ZMIZ1, FGF7, TTC41P, CACNA2D3, EEPD1, MCTP1, NDUFS4,
DCAF4, LMTK2, ITLN1, YEATS4, SYNPR, CNTNAP2, STYK1, NALCN, UST, KCNH1, USP47, CELSR1, CACNA1C, CARMIL1, MYLK, HMGCR, USH2A, DOCK2, DCC, ZBTB16, RIMS1, GABRB3, NID2, ETV6, LSM4,
MYNN, CHD9, CLOCK, ADGB, PRKN, ST6GALNAC3, IGSF11, ONECUT1, PLA2G6, EFEMP1, ARHGEF28, HORMAD2, ACTRT3, TNFRSF19, ICOSLG, FAM228A, MMP14, TMEM132D, NTNG1, TSHZ2, PRKCE, DLG2, FKBP14, LOC100506985, RAD50,
SCHIP1, CSMD2, NDUFB7, CLIP3, ZFP57, SLC8A3, CHODL, TRPC7, MTMR6, GPC5, TLN2, DTNB, MMEL1, RAB4B, BICC1, MGC27382, PPP2CA, IQSEC3, ATP9A, PRR16, SLC8A1, GRIN2B, LBH, SIRAL2, SMC1B,
PRKD2, PYHIN1, PCMTD1, GALNT18, ESRRG, SPOCK2, SEMA6D, FHIP2A, ANK1, CHL1, EYA1, DSE, DOCK10, BMPR1B, ERICH1, PSMD3, SFTPD, DNAI3, C6orf58, GNG4, MPP7, SCARB1, COL13A1, GALNTL6, LINGO2,
MTUS1, PARVB, CTNNA2, NPAS3, ARHGAP24, PTPRR, ICOS, KCNB1, CLSTN2, GREM2, PCDHA9, FAT4, GALNT10, SLC9A9, TBC1D22A, STAT4, MYO18B, CREB3L2, LOC100506023, SERINC5, FBXO15, TMEM237, MDGA2, UBR3, INSC,
FLOT1, PLEK, ARMC2, LPIN2, SRD5A2, TG, TSC1, SHISA6, PGAP3, CEMIP, CHN2, RSAD2, AGGF1, KIF13B, TENM2, SCFD2, EIF3D, CYP39A1, LRP1, ANTXR1, IL2RB, CDH1, PHLDB1, RAB38, LOC100507377,
SGK1, GALNT16, WDR36, PLB1, NEGR1, DPH6, GPA33, LOC285692, CDH10, LOC728755, CPNE4, FIG4, MEMO1, PLCXD2, PDE1C, CPM, ARHGEF10, GRID1, BNC2, DISP2, KCNMA1, SLC6A19, ABCG8, TRIM31, ZFYVE1,
SORBS2, SLC39A10, MED24, CEP128, MYO10, TTC7B, CACNA1I, LOXHD1, BARX2, NAA25, XXYLT1, PBX1, AUTS2, EYS, LOC153910, CYFIP2, KALRN, KMO, ATPAF1, ANKS1B, C6orf15, AGBL4, MARCHF1, SLC6A3, RBM47,
SUSD4, KCTD16, HS6ST3, ADCY2, SLC45A2, LRBA, ARHGEF3, SLC25A21, KSR2, NXPH1, CAMKK1, FKBP5, ANGPT1, PRKCB, WNT2, RNF146, SCLT1, LARGE1, CCHCR1, LMBR1, ABAT, ENTREP2, ACSBG1, SLIT3, GRM7,
ATXN7L1, LSAMP, LOC100129636, CBFA2T3, DGKB, JPH3, PELP1, MYO3B, LIMCH1, LRRC3B, AKNAD1, UBE2QL1, SLC2A12, GLDN, MMP15, FTO, CDH4, GRK5, ABLIM2, ABCA13, KIAA1217, RGS6, SLC39A12, SEMA3E, FRMD6,
PKP1, TACC2, PREP, RAB3C, TUSC3, RNF43, DAPP1, ADAMTS17, STXBP6, ATP8A2, PAG1, KDM4B, ABI3BP, MTHFD1, AGAP1, ANK2, IGSF21, LRRC28, CPVL, TXNDC8, GAB1, ASB1, SPPL2C, ATP10B, GYS2,
RBBP5, VWF, SMYD3, CNTNAP4, TENM4, MAP1LC3B2, PSAP, EIF4E2, DAAM2, COL1A1, ITSN1, COL23A1, RBFOX3, CAMK1D, RSU1, CRHR1, CLNK, IL13, KANSL1, APBB2, SCN5A, RSPO2, LOC100507065, ERBB2, CD44,
HHAT, SYT1, OR12D3, FLCN, TJP2, NKAIN2, FADS1, NFATC2, GRIK2, NBEA, PKIB, TTC39B, CLRN1-AS1, CUX1, MYO1F, FCGBP, GALNT17, FGF13, SLC22A5, MICB, SAXO1, DEPTOR, MT1A, FADS2, PPP1R12B,
DPYS, EPHA5, NSF, LOC100506393, SLC4A4, TCAP, ZMAT4, RASGRF2, TRIM10, KLHL5, CEBPE, ADH1C, KYAT3, NEDD4L, CACNG2, ITIH2, BAG3, ANTXRL, GRID2, MOG, PLCE1, MTAP, ARHGEF17, ZNF230, CPA6,
TEX14, ATE1, NUMB, ANXA5, HLA-DPB1, TNRC6B, CMKLR1, NBAS, LDB2, SRP9, LRRC3C, TSPAN15, ATRNL1, KIF16B, MYBPC1, LOC284294, SVEP1, RMST, MYRF, LY6G6D, WNT3, FAM227B, PDE3A, SPATA13, LRP2BP,
BOC, ERCC2, CELSR2, FEN1, IFNLR1, TAP2, TAF7, C3orf49, SEZ6L2, PIEZO2, SLC6A6, KCNQ5, TUBGCP6, MCM7, ZNRF3, ADAMTS7, UACA, PNMT, KCNG4, CHD7, PRRC2A, TMEM163, PCNX2, LINC00299, PVT1,
SGSM1, EEIG2, GPANK1, FBXO38, SEC63, ATP11AUN, PAMR1, ZNF670, AGFG1, MTERF3, AGTR2, UCK2, ATG3, NOS2, NR1I2, M6PR, PHC1, PLA1A, VARS2, MAP2K4, COL21A1, EML1, CDH17, WDR33, KCNJ3,
CHST9, PITPNC1, CERKL, STARD13, CEP170, CYP2W1, KCNE4, ALK, GJA1, HAPLN1, FOXK1, PCDH9, TLE2, SLC22A23, CDHR3, ERBB3, SYNE1, SKIC2, ASCC2, SOCS6, PDCD6, RGS7, SRGAP3, UBR1, ADRA1B,
KCNN3, SLC7A14, CAPN2, CPEB1, AHRR, IFRD1, ACO1, JAKMIP3, P2RX7, MED12L, TRIM71, DNAJC1, ZNF665, MKLN1, LOC100506354, IGHMBP2, NFATC1, LOC100507424, PGM2, ZNF254, FKBP11, RARS1, ACE, PTGS2, CALCR,
SPATS2L, ERVV-2, SDCCAG8, RHBDD1, IGSF3, SNTG1, TNK2, MEOX2, SLC12A1, SRP72, LOC100506457, MALRD1, ODAD2, EGFL8, CTNNAL1, MAST3, WDR27, SLC51A, ANKS1A, FBN1, USP10, TMEM72-AS1, VWDE, APBA2, TBCK,
GRIK1, G2E3, ANKS3, KCNMB2, PLCB1, GRM5, LRRC9, DDR1, VMP1, TMEM61, LILRB4, TFDP2, APOC1, CYP4F8, ELP1, DPF3, SLC5A7, TSHR, ARHGAP35, CLPB, ASXL3, NCOA2, PRDM15, AGL, PRKCQ,
THSD7B, DLST, GNGT1, GNA13, TMEM181, MLIP, WDR25, PLAAT5, RIMS2, ZFAND4, UBA6, SPATA22, SYNPO2, LINC00189, CDH8, SEMA7A, KAZN, MAVS, TLN1, CWF19L1, ZNF71, PTPRU, TRIM27, GNRHR, WWTR1,
GTF2H4, PLGRKT, BRIP1, PYY, SAMD4A, C8orf34, OCA2, HERC5, PARD3, MAP3K13, SMAD6, UNC79, COL22A1, XPR1, NDUFA3, SEPTIN9, SLC35D2, PTPRN2, AKAP12, ZMYND8, LTA4H, TSNARE1, HLA-DQB1, CD82, SYT10,
KLRG1, DELEC1, GPR137B, GSTO2, ZC3HAV1, TRAPPC9, APP, ATF6, KLHL32, PTPRJ, FBLN5, MAML2, FARP1, GSDMC, OR52L1, SLC3A1, SUOX, SNRPF, RETSAT, ULK4, TC2N, KIF18B, ARHGAP8, PLPPR4, C5,
MEP1A, CACHD1, ADGRF5, FAM178B, SH3PXD2B, OGFRL1, MAP3K5, FRMD8, TRMT2A, ITGB5, IL7R, ZNF772, DENND11, LINC00466, IKZF4, MYH2, TMEFF2, COBLL1, AOAH, FAM53A, TSHZ3, HSP90AA6P, RCAN1, CEP350, RAB17,
PCSK6, VAV3, TMEM267, MYT1L, UQCRB, IPCEF1, ST8SIA2, GNA14, LOC100507662, HSP90B1, PALS1, USP34, RAPGEF2, ITPR2, TNIP1, FRMD5, LOC339975, RAB39A, LTBP1, PLAUR, METTL2A, SPINT1, MEAK7, SUPT3H, GPR149,
TRPM1, CPT1C, FRRS1L, ADAMTS2, BSG, DERA, MLF1, MAN1B1, MAP2, ARFGEF1, SHLD1, GALNT1, PML, AIG1, SPMIP2, ATF7IP, FBXO25, MAGI1, SLC26A3, SHROOM3, LOC146513, SLC22A2, XYLT1, SLC25A29, KNSTRN,
EPB41L4A, DROSHA, ZMYND15, PRRC2C, TTLL9, FRAS1, COL16A1, BCAR3, NR2C2, EFCAB14, BBOX1, STOX2, CADM1, PLK3, IMMP2L, ANGPT4, ANKRD22, KCNE1, PLCB4, NCOA7, TTYH1, RNF144B, LOC283299, DNAH6, RARRES1,
SMARCA4, TBL1XR1, CASZ1, LOC100507195, PCDH7, TENM1, KIAA0930, LOC441601, NOP14, CAMKMT, MIA2, SLC12A9, ETV1, ANGPT2, GRIN2A, GARIN2, GFM1, LUC7L3, ZNF503-AS1, SLC13A5, MEGF11, LXN, FSTL4, FER, PLEKHG4B,
MYH9, WDR64, SLC2A7, RPA1, RNF5, SLC17A1, LMO3, HLA-DRA, CDK8, HS1BP3, KDM1A, TMEM106B, UBASH3B, ABCC6, LIPF, FLT3, APBB1IP, ALKBH6, PPM1A, SRD5A3, MYO1D, CHST11, ANKFN1, TPK1, FILIP1,
ADAMTSL3, ELMO1, CEP68, PXDNL, CYP2C8, IL36B, ATP2A3, TMEM71, ZNF585B, SCNN1B, PIK3IP1, DOCK1, STAMBPL1, TMCO6, DOP1B, MAP4K4, PPEF1, PRC1, FER1L6, EHMT2, JAML, MEAF6, TGFB1, CD3E, SUSD5,
PLAGL1, COL25A1, MSC, ERLEC1, ABI1, SUN5, MYH4, SRGAP1, TTC27, MAPT-AS1, TNKS, PRICKLE1, CXCL13, SP140L, SGMS1, CAPN12, TCEA3, EFCAB8, DYNC2H1, NOL8, KDM4C, SLC2A13, PPP1R16B, MORF4L1, KIAA1671,
LNPK, CMKLR2, TAF3, TLE1, PCDH17, BAALC, USP45, SHANK2, CAPSL, COL19A1, FSIP1, PDE4B, PAX2, SHC4, GNE, SPON1, KHDRBS2, P3H2, B4GALT1, MTHFD1L, ANXA4, SLX9, TOGARAM1, SLC12A8, UTRN,
NEXMIF, BCL11B, LHPP, HLA-F, ALPK3, LRRC43, FGF12, GALNT12, CIITA, AOX2P, SDHAF3, REXO4, UBE2E2, PARVA, ZNF423, ADORA1, STK32A, PTPRO, PAQR5, YLPM1, VIT, RHD, TMOD1, TP53BP1, CASC2,
CLCN6, POLG, ITGAM, ABCB10, KCNIP1, JADE2, POLI, ZP3, IL17RB, NIM1K, AIFM2, AKAIN1, TOM1, TRPM3, ABCB7, LINC01194, SP100, SECTM1, EBF3, SDC2, TMEM248, TIE1, RAC1, IL17RA, SYT6,
ZBTB7C, PTPN1, AHSA2P, WNK1, NR1D1, NUCB2, ALDH3B2, ZNF652, CLCC1, MMS19, FBXO11, RIOK1, CENPP, SUGCT, ZNF407, NREP, SIAH3, LINC01621, CYYR1, SLC13A1, LRPPRC, ULK2, EIF2B3, ZNF322, PPARA,
GTSF1, DHRS1, RNF168, PACRG, ATP6V0A4, SETBP1, TAF9, STAT1, FMN2, OR2C1, REEP1, FAM194C, HPN, CIBAR1-DT, LOC644662, CD55, CETP, ENPP5, LINC00540, ARMC8, GSAP, MRPL54, PINX1, SPAG16, DNMT3B,
ADGRA3, OPCML, PDS5A, LOC285819, PNOC, TMEM255B, EIF2S1, GCK, SWI5, TAFA5, ACTN4, NIBAN1, TMCO4, BEND5, PRR5L, PELI2, MRPL23, SCNN1A, FAH, LOC283194, ALDH7A1, NELFE, CLEC19A, CFAP43, FLJ33534,
AARS2, GLB1L3, C2CD2, GYS1, EIF3K, BEST1, CRX, RYR1, SLCO1C1, DENND4B, FOCAD, ZNF229, HEMK2, PTPRS, GARRE1, SSC4D, NR2C1, ITGB3, PTPRK, BMERB1, NIPAL4, MYO5B, ERG, GRM1, PTCH2,
HELZ2, C6orf89, ASS1, FBLN1, TFEC, NGEF, GP5, PIP4K2A, KCNA2, AK8, MAGEB10, TBX15, SFXN4, AMPD3, IP6K2, TMEM87A, ST3GAL3, L3MBTL3, PPA2, TMBIM4, DIAPH3, CGN, GSTA4, AGPAT3, LOC441204,
BRD1, DPY19L1P1, HDAC4, PTPRM, GABRG3, TNIK, SEPHS1, KCNJ4, CACUL1, CCSER2, MSRA, SLC6A18, HBEGF, SGPL1, THTPA, LAMC1, SLC17A2, CDH11, CHEK2, SFTPB, LOC644145, MS4A2, IL16, NMT1, ROPN1,
NMRAL2P, DYNC1I1, SLC2A14, GPR158, NECAB2, MPPED2, NANP, SCEL, CHST3, GRAMD1C, AHCTF1, AP1S3, PSMA4, RAB27A, TBC1D32, CLASP2, HK1, LOC440600, OSMR, IL1RN, ARMC1, ELF3, STMN2, MACROD1, GBA3,
DOP1A, MLPH, C6, SYNM, CARM1, HCG27, RNF130, THBS4, OR52B6, CD28, GNAI1, DRC5, HEG1, NUDT3, YPEL2, PITPNM3, OSBPL5, RERG, GATAD2B, NLRP5, MIS18BP1, ZFPM2, TGM4, RASSF2, TBC1D8,
DOCK5, REPS1, SLC38A4, DUSP29, ECM2, SLC39A1, GNB1L, KMT2E, C19orf38, PHLPP1, PLPP3, C22orf31, NTRK3, GUCY1A2, PPARGC1A, CCDC140, BAZ1A, SORBS3, MCHR2, ATP10A, LOC285768, BSN, LNX1, PPP2R3A, DGKI,
REM1, PPARGC1B, OTOGL, PPFIA2, TMEM222, OTUD3, ZEB1, CRPPA, EFR3A, SLC12A6, HACL2, DBH, SERPINB11, GARIN1B, LOC339862, UMODL1, DIS3L2, ABCC11, CADM2, TMEM161B, CAPN13, BTN2A1, COL27A1, HLA-F-AS1, PTPN13,
STON2, MICAL2, BAHD1, SLC6A5, HERC2, GPRIN3, ABCC2, TAF1A, ANO2, TMEM62, CSMD3, DMRT3, HERC1, WDR72, PDSS1, PIP5K1B, GRAMD4, ARK2C, FMN1, DMPK, ST3GAL6, PALM2AKAP2, MIR3135B, TINAG, NRIP1,
CHRM2, AADACL3, CCBE1, CHCHD3, CDH18, RNF220, CHD4, PLD5, SLC66A3, ODF2L, NPFFR2, ROR1, LPXN, DHX58, PIGH, PPME1, PRKCI, WHRN, RBM18, MRPL47, CIMIP5, RASGRP3, ARID1A, PPP1R7, KCNB2,
LINC00473, ATP6V1E1, LUZP2, SBF2, UBE2W, ASPA, IQCJ, LAMA2, ELOVL6, UBOX5, ANLN, UTP20, ABCB11, SYNE2, ST8SIA6, FAM149A, LOC145845, SCAF11, KCNQ4, TRAF3IP3, TGFB2, FMNL2, KLHL1, ZNF84, PAX8,
FAT1, UBASH3A, MAP3K9, PATJ, SECISBP2L, LPCAT1, PDE10A, MDC1, MTHFR, UTP18, PLCL2, TMEM183A, SPIDR, ATP2B2, FBN3, MROH2A, RGS20, RAI1, ADRB2, ZNF287, SEZ6, GALNT13, FAM91A1, ERN2, SPOCK1,
EDIL3, CACNA1E, LINC00687, CUL4B, SH2D4B, CHSY3, PDGFB, B4GALNT3, GNB1, TRPC3, METTL15, RANBP1, MTNR1B, SASH1, ITPR3, AIMP2, RAD21, PGBD5, ONECUT2, CCDC174, TMEM165, NKAIN3, LYN, SCUBE1, ITGB2,
CFAP61, SAMD3, FAM111B, RELN, PDZRN3, MICOS10-NBL1, FAM163A, CLIC5, NUP160, LRP5L
